breast neoplasms
Homo sapiens, Harmonizome dataset GAD Gene-Disease Associations

Set type: disease
Association: gene-disease associations curated from genetic association studies
Measurement: genetic association by data aggregation from genome-wide association and other genetic association studies

Genes (20):
- ATM (ATM serine/threonine kinase)
- BRCA1 (BRCA1 DNA repair associated)
- BRCA2 (BRCA2 DNA repair associated)
- CBR1 (carbonyl reductase 1)
- CBR3 (carbonyl reductase 3)
- CCND1 (cyclin D1)
- CCND3 (cyclin D3)
- CYP19A1 (cytochrome P450 family 19 subfamily A member 1)
- CYP2D6 (cytochrome P450 family 2 subfamily D member 6 (gene/pseudogene))
- E2F2 (E2F transcription factor 2)
- EGFR (epidermal growth factor receptor)
- ERBB2 (erb-b2 receptor tyrosine kinase 2)
- ESR1 (estrogen receptor 1)
- ESR2 (estrogen receptor 2)
- HOXB13 (homeobox B13)
- IGF1 (insulin like growth factor 1)
- IL17RB (interleukin 17 receptor B)
- MTHFR (methylenetetrahydrofolate reductase)
- MTR (5-methyltetrahydrofolate-homocysteine methyltransferase)
- PIK3CA (phosphatidylinositol-4,5-bisphosphate 3-kinase catalytic subunit alpha)
